# Agenesis of premolar

Organism: Homo sapiens
Source: Human Phenotype Ontology gene annotations

Agenesis of premolar tooth.

Genes with this phenotype in their diseases (15):
- EDA (ectodysplasin A): tooth agenesis, selective, X-linked, 1 (OMIM:313500, 9/10); Oligodontia (ORPHA:99798, frequent)
- EDARADD (EDAR associated via death domain): Oligodontia (ORPHA:99798, frequent)
- EIF4A3 (eukaryotic translation initiation factor 4A3): Richieri Costa-Pereira syndrome (ORPHA:3102, occasional)
- FGF3 (fibroblast growth factor 3): Otodental syndrome (ORPHA:2791, frequent)
- FGFR1 (fibroblast growth factor receptor 1): Oligodontia (ORPHA:99798, frequent)
- GREM2 (gremlin 2, DAN family BMP antagonist): Oligodontia (ORPHA:99798, frequent)
- IRF6 (interferon regulatory factor 6): Oligodontia (ORPHA:99798, frequent)
- LRP6 (LDL receptor related protein 6): Oligodontia (ORPHA:99798, frequent)
- MSX1 (msh homeobox 1): Oligodontia (ORPHA:99798, frequent)
- PAX9 (paired box 9): Oligodontia (ORPHA:99798, frequent)
- PTBP1 (polypyrimidine tract binding protein 1): STAD syndrome (OMIM:621495, 1/1)
- SUMO1 (small ubiquitin like modifier 1): Oligodontia (ORPHA:99798, frequent)
- TGFA (transforming growth factor alpha): Oligodontia (ORPHA:99798, frequent)
- WNT10A (Wnt family member 10A): Oligodontia (ORPHA:99798, frequent)
- WNT10B (Wnt family member 10B): Oligodontia (ORPHA:99798, frequent)

Further genes annotated to more specific terms (1):
- KCTD1 (potassium channel tetramerization domain containing 1)

Identifier: HP:0011051
Synonyms: Agenesis of bicuspid; Failure of development of bicuspid; Failure of development of premolar
Parent terms: is a Selective tooth agenesis; is a Abnormal premolar morphology
Child terms with annotated genes: Agenesis of maxillary premolar (1); Agenesis of mandibular premolar (13)
